MP_VENTRICULAR_CARDIOMYOPATHY
Mus musculus, MSigDB 2026.2.Mm, Mammalian Phenotype Ontology

diseases of the ventricles of the heart

Exact source: MP:0002952

Members (5):
- Ppp1r13l (protein phosphatase 1, regulatory subunit 13 like)
- Calr (calreticulin)
- Ccn3 (cellular communication network factor 3)
- Bin1 (bridging integrator 1)
- Ltbp4 (latent transforming growth factor beta binding protein 4)
